GATAD2A (GATA zinc finger domain containing 2A)
Homo sapiens, ChEA3 tissue library, innate immunity

Content: genes co-expressed with the factor in samples of this tissue

Co-expressed genes (299):
ERF, SETD1A, ZBTB7A, ATXN2L, U2AF2, FGFRL1, USP36, BRD4, CNOT3, MTATP6P1, DOT1L, HIVEP3, KMT2B, DAZAP1, GSK3A, NACC1, VPS37B, PPAN-P2RY11, WIZ, CHERP, KMT2D, TGFB1, AHDC1, POM121, CICP16,
PPRC1, FBRS, MBD1, EP400, BRPF1, CIC, MAP2K7, UBALD1, TRIB1, SH3BP2, KCTD13, FBRSL1, SUPT6H, AL589743.1, CBARP, SRCAP, AL365181.1, KHSRP, AC009065.1, MBD6, ZMIZ1, RTN4RL2, DHX34, MPZ, POM121C,
FAM193A, FOXP4, RP11-274B21.2, RAD23A, FOXK2, RP11-259G18.2, NPIPB5, GARS1, NBEAL1, ARAP3, MT-ND1, MT-CO2, OLIG2, PRR12, RFX1, REXO1, ABC13-47488600E17.1, RP11-96J15.1, SNAPC4, SAMD4B, SF1, RP11-206L10.2, AGAP6, AP3D1, OR7E94P,
SF3A2, ZNF865, RP11-384K6.6, HCFC1, RNF44, TNFSF14, CAPN15, MT-ND4, ATP6V0C, MGRN1, ZYX, DUXAP9, FIZ1, LENG8, AC021876.4, MT-ND2, SSBP3, NFIC, ZNF646, SETD1B, HNRNPA1P68, NCOR2, ISL2, ADGB, RPL28,
JARID2, MT-ND6, MAZ, RP11-486B10.4, SRRT, CRTC1, SLC12A6, SPDYE5, ATXN2, RP11-1259L22.2, FOSL1, RP11-792A8.1, PVRIG2P, SYF2P2, UBAP2, RP11-1007J8.1, KLF3P1, TAF4, STX1A, SUMO2P17, SFSWAP, SEMA3F, RP11-395L14.13, TBC1D10B, PABPN1,
SF3B4, FAM157A, GP6, SRRM5, SPEN, PRR14, LOXHD1, MEF2D, MTND2P28, FBXL13, RP11-299H22.3, FBXL19, SNRNP70, CCNK, PI4KAP2, CTD-2369P2.12, CACTIN, STRN4, NPIPB3, DDX39B, RP11-392A14.9, POLR2J3, CKS1BP3, PMS2P3, MT-ATP6,
SPDYE6, LIMK1, SLC7A1, EGR1, PTX4, SPDYE16, PRRC2A, BAHD1, MYC, MTCO1P28, S1PR3, ATG4B, HMGXB3, LY6G5B, IGF2BP1, RARA, PIP5K1C, TRIM33, BAG6, AC006116.20, CPSF7, IRGQ, PHF12, SEC16A, SCAF4,
ARHGDIA, LONP1, MED15, CDH24, AC073135.3, TAF10, SMIM43, RAB40C, FOSL1P1, RP11-802O23.4, ATF4, JSRP1, PTPN23, CMTM1, NPIPB11, MED12, MIDN, CSNK1D, KDM6B, ADNP2, UBE2I, SAMD10, VGF, BICRA, MGAT4B,
RP3-521E19.3, TMEM158, PPP1R37, ZBED4, TRERF1, EP300, HMGA1, KMT5A, SRRM1, PER2, ZNF316, SRM, FRG2FP, CRAMP1, DDA1, EIF4G1, LRP3, GTF2IP12, AC141586.5, GTF2IRD1, ZBTB12BP, TOMM40, FBXO46, ZNF746, TAOK2,
RP11-291L22.9, CEBPE, DCAF8L2, SYVN1, CREBBP, ZNF668, ZNF384, NPRL3, MT-ND5, TRIR, WASH7P, RP11-59H1.1, FP325331.1, SUMO2P14, EGR2, RPF2, GFOD1, HPCAL1, CTC-471F3.5, PLEKHM1, SLC9A1, RPS17, FCF1P7, KLF16, BRD1,
RDH13, MPO, HIC2, GS1-184P14.2, UBE2V1, SRRM2, KRTAP4-16, CILP2, CRTC2, GTF2IP20, SHB, MTND6P4, RAVER1, BAG3, RP11-677N16.1, TRIB3, AC005077.14, CIZ1, THRA, GIGYF1, RP11-259G18.3, IGSF10, SRP72, NOP14, POLR1A,
PHRF1, PRR22, NTSR1, MARK3, PRAME, ADGRB1, TMC8, LA16C-431H6.6, SACK1G, KCNAB2, PTPN7, MZF1, RP11-231C14.4, SGTA, ARID1A, HNRNPUL1, DGKZ, MCTP2, AC004980.7, PRDM15, SPI1, NTNG2, CFAP58, TATDN2P2
